Disease: acute promyelocytic leukemia
Species: Homo sapiens
Database: Alliance of Genome Resources disease annotations
Description: An acute myeloid leukemia characterized by accumulation of promyelocytes in the bone marrow and by a translocation between chromosomes 15 and 17.
Identifier: DOID:0060318
Synonyms: acute myeloblastic leukaemia type 3; acute myeloblastic leukemia type 3; acute myeloid leukaemia M3; acute myeloid leukemia, M3; acute promyelocytic leukaemia; acute promyelocytic leukemias
Parent terms: is a acute myeloid leukemia
Evidence codes: IAGP association of genotype and phenotype; IDA direct assay; IEA electronic annotation; IEP expression pattern; IMP mutant phenotype

Associated genes (15):
- CDKN2B (cyclin dependent kinase inhibitor 2B): implicated, IDA PMID:12750706
- F3 (coagulation factor III, tissue factor): marker, IEP PMID:10726043
- GSTT1 (glutathione S-transferase theta 1): implicated, IAGP PMID:21875282
- KMT2E (lysine methyltransferase 2E (inactive)): marker, IEP PMID:24796963
- MEIS3P2 (Meis homeobox 3 pseudogene 2): implicated via orthology, IEA based on CUP9 (Sce)
- MYC (MYC proto-oncogene, bHLH transcription factor): implicated, IMP PMID:21059853 | marker, IEP PMID:21059853
- NCAM1 (neural cell adhesion molecule 1): marker, IEP PMID:24296270
- PLAT (plasminogen activator, tissue type): marker, IEP PMID:10861807
- PML (PML nuclear body scaffold): implicated, IMP PMID:9122233
- PRAME (PRAME nuclear receptor transcriptional regulator): marker, IEP PMID:18815192
- RARA (retinoic acid receptor alpha): implicated, IAGP
- SENP7 (SUMO specific peptidase 7): implicated via orthology, IEA based on ULP2 (Sce)
- TGIF2 (TGFB induced factor homeobox 2): implicated via orthology, IEA based on CUP9 (Sce)
- TGIF2LX (TGFB induced factor homeobox 2 like X-linked): implicated via orthology, IEA based on CUP9 (Sce)
- ZBTB16 (zinc finger and BTB domain containing 16): implicated, IAGP PMID:8387545
